Organism: Homo sapiens
Source: Gene Ontology annotations
Aspect: biological process
Evidence codes: IBA biological aspect of ancestor; IDA direct assay; IEA electronic annotation; IMP mutant phenotype; ISS sequence or structural similarity

Genes annotated directly (3):
- PCARE (photoreceptor cilium actin regulator): involved in, IBA
- ZDHHC3 (zDHHC palmitoyltransferase 3): involved in, IDA PMID:27613864; IMP (occurs in photoreceptor cell; occurs in retina; transports or maintains localization of PRCD) PMID:27613864
- SPATA7 (spermatogenesis associated 7): involved in, ISS; IEA

GO term: protein localization to photoreceptor outer segment
A process in which a protein is transported to, or maintained in, a location within a photoreceptor outer segment.
Identifier: GO:1903546
Synonyms: protein localisation in photoreceptor outer segment; protein localisation to photoreceptor outer segment; protein localization in photoreceptor outer segment
Parent terms: is a protein localization to non-motile cilium
